Organism: Caenorhabditis briggsae
Source: WormBase anatomy annotations

Genes expressed here (1):
- Cbr-catp-1 (Protein CBR-CATP-1): WBPaper00029059

Structure: hyp11
Tail dorsal hypodermis
Identifier: WBbt:0004377
Parent terms: is a hypodermal cell; part of tail hypodermis
